# bronchitis

Organism: Xenopus laevis
Source: Alliance of Genome Resources disease annotations
Evidence codes: IEA electronic annotation

A bronchial disease that is an inflammation of the bronchial tubes. It is caused by bacteria and viruses. The disease has symptom cough with mucus, has symptom shortness of breath, has symptom low fever and has symptom chest tightness.

Associated genes (2):
- cyp1a1.L (cytochrome P450 family 1 subfamily A member 1 L homeolog): implicated via orthology, IEA based on CYP1A1 (Hsa)
- cyp1a1.S (cytochrome P450 family 1 subfamily A member 1 S homeolog): implicated via orthology, IEA based on CYP1A1 (Hsa)

Further genes annotated to more specific terms (29):
- adrb2.L (adrenoceptor beta 2 L homeolog)
- adrb2.S (adrenoceptor beta 2 S homeolog)
- cd40.L (CD40 molecule, TNF receptor superfamily member 5 L homeolog)
- cd40.S (CD40 molecule, TNF receptor superfamily member 5 S homeolog)
- cdhr3.L (cadherin related family member 3 L homeolog)
- crp.2.L (C-reactive protein, pentraxin-related, gene 2 L homeolog)
- crp.2.S (C-reactive protein, pentraxin-related, gene 2 S homeolog)
- crp.4.L (C-reactive protein, pentraxin-related, gene 4 L homeolog)
- crp.L (C-reactive protein, pentraxin-related L homeolog)
- cxcl10.L (C-X-C motif chemokine ligand 10 L homeolog)
- cxcl10.S (C-X-C motif chemokine ligand 10 S homeolog)
- cxcl9.S (C-X-C motif chemokine ligand 9 S homeolog)
- edn1.L (endothelin 1 L homeolog)
- edn1.S (endothelin 1 S homeolog)
- gc.S (group-specific component (vitamin D binding protein) S homeolog)
- il1b.L (interleukin 1 beta L homeolog)
- il1b.S (interleukin 1 beta S homeolog)
- mbl2.L (mannose binding lectin 2 L homeolog)
- mmp9.2.L (matrix metallopeptidase 9 gene 2 L homeolog)
- mmp9.2.S (matrix metallopeptidase 9 gene 2 S homeolog)
- mmp9.S (matrix metallopeptidase 9 gene 1 S homeolog)
- muc5ac.L (mucin 5AC, oligomeric mucus/gel-forming L homeolog)
- muc5ac.S (mucin 5AC, oligomeric mucus/gel-forming S homeolog)
- nos2.L (nitric oxide synthase 2 L homeolog)
- nos2.S (nitric oxide synthase 2 S homeolog)
- tap2.L (transporter 2, ATP-binding cassette, sub-family B (MDR/TAP) L homeolog)
- tlr9.L (toll like receptor 9 L homeolog)
- tnfrsf1a.L (TNF receptor superfamily member 1A L homeolog)
- tnfrsf1a.S (TNF receptor superfamily member 1A S homeolog)

Identifier: DOID:6132
Synonyms: acute bronchitis; Bronchitides; chest cold; chest infection; chronic bronchitis; CI - chest infection
Parent terms: is a bronchial disease; is a Inflammation; is a Respiratory Tract Infections
Child terms with annotated genes: bronchiolitis (29)
